Organism: Homo sapiens
Source: Alliance of Genome Resources disease annotations
Evidence codes: IAGP association of genotype and phenotype; IDA direct assay; IEA electronic annotation; IEP expression pattern

Associated genes (25):
- PTH (parathyroid hormone): marker via orthology, IEA based on Pth (Rno)
- JARID2 (jumonji and AT-rich interaction domain containing 2): marker, IEP PMID:18805276
- APOB (apolipoprotein B): implicated, IAGP PMID:11903341
- MIR210 (microRNA 210): marker, IEP PMID:24626394
- LGALS3 (galectin 3): marker, IEP PMID:15520318
- VDR (vitamin D receptor): implicated, IAGP PMID:11359741
- CD40LG (CD40 ligand): implicated via orthology, IEA based on Cd40lg (Rno)
- ENO3 (enolase 3): marker via orthology, IEA based on Eno3 (Rno)
- HSPD1 (heat shock protein family D (Hsp60) member 1): marker, IEP PMID:15120829
- ESR2 (estrogen receptor 2): marker, IEP PMID:15533858
- TNF (tumor necrosis factor): implicated via orthology, IEA based on Tnf (Mmu)
- ELN (elastin): implicated, IAGP PMID:11175284
- SP7 (Sp7 transcription factor): marker, IEP PMID:23578508
- NFATC1 (nuclear factor of activated T cells 1): marker, IEP PMID:23578508
- MEIS2 (Meis homeobox 2): marker, IEP PMID:30594396
- NPPC (natriuretic peptide C): marker via orthology, IEA based on Nppc (Rno)
- PTPN1 (protein tyrosine phosphatase non-receptor type 1): marker, IEP PMID:35958694
- EGR1 (early growth response 1): marker, IEP PMID:15597579
- ADRB1 (adrenoceptor beta 1): marker, IEP PMID:1648674
- TNFRSF11B (TNF receptor superfamily member 11b): marker, IEP PMID:20211333
- PPP3CB (protein phosphatase 3 catalytic subunit beta): implicated, IDA PMID:15533858
- MMP1 (matrix metallopeptidase 1): implicated, IDA PMID:15780799
- VWF (von Willebrand factor): marker, IEP PMID:26705879
- OGT (O-linked N-acetylglucosamine (GlcNAc) transferase): marker, IEP PMID:22128088
- BAMBI (BMP and activin membrane bound inhibitor): marker, IEP PMID:23168040

Further genes annotated to more specific terms (153):
ACAD9 ACE2 ACTB ACTC1 ACTG1 ADGRL4 ADM AGT AHR ALPK3 ANKRD1 BAZ1B BCL2 BECN1 BUD23 CACNB2 CALM3 CAPN2 CASP3 CASQ2 CAV1 CAV3 CD36 CLIP2 CMA1
COA5 COA6 CORIN COX15 COX6B1 COX6B2 CS CSRP3 CTF1 CTSL CYP1A1 CYP1B1 CYP2E1 CYP4F2 CYP4F8 DLG4 DNAJC30 DNMT1 DSP EDN1 EIF4H ELAC2 ENPP1 EPHX2 ERBB2
FADS2 FHL1 FHOD3 FKBP6 FLNC FNIP1 FZD3 FZD9 GTF2I GTF2IRD1 GTPBP3 HMOX1 HRAS HTR2B ICAM1 IGF1 IGF1R IGHE IL6 JPH2 KLHL24 KLHL41 KRAS LAMP2 LAT2
LIMK1 LIMK2 LOX LZTR1 MAP1LC3A MAP3K7 MIR451A MMP2 MMP9 MTPN MYBPC3 MYH1 MYH13 MYH15 MYH2 MYH3 MYH4 MYH6 MYH7 MYH7B MYH8 MYL10 MYL11 MYL2 MYL3
MYL5 MYL7 MYL9 MYO6 MYOZ2 NCF1 NDUFA7 NDUFS2 NEXN NMNAT2 NOP2 NOTCH1 NPPA NPPB NRAS NSUN5 NSUN5P1 NSUN5P2 ORAI1 ORAI2 ORAI3 PEPD PKD1 PLN PRKAG2
PTPN11 RCC1L RETN RFC2 RFC5 SCO1 SCO2 SDHD SLC25A31 SLC25A4 SLC25A5 SLC25A6 SRC STIM1 STIM2 TCAP TIMP2 TNNC1 TNNI3 TNNT2 TPM1 TRIM63 TRMT5 TTN UCN
VCL WDR1 XIRP1

Disease: aortic valve stenosis
An aortic valve disease that is characterized by narrowing of the heart's aortic valve opening.
Identifier: DOID:1712
Synonyms: aortic stenoses; aortic stenosis; aortic valve stenoses; AS; rheumatic aortic stenosis; rheumatic aortic valve stenosis
Parent terms: is a aortic valve disease; is a Ventricular Outflow Obstruction
Child terms with annotated genes: supravalvular aortic stenosis (26); subvalvular aortic stenosis (126); Calcification of Aortic Valve (3)
